esophagus mesenchyme
Mus musculus, Alliance of Genome Resources curated wild-type expression

Identifier: EMAPA:16834
Parent terms: is a foregut mesenchyme; part of esophagus
Aspect: anatomical structure

Genes expressed here (45):
- Efnb3 (ephrin B3): (TS19, immunohistochemistry) PMID:21539827
- Gdnf (glial cell line derived neurotrophic factor): (TS19, RNA in situ) PMID:8808409; (TS22, RNA in situ) PMID:8808409; 1 more
- H1f10 (H1.10 linker histone): (TS17, immunohistochemistry) PMID:28766996
- Myf6 (myogenic factor 6): (TS22, RNA in situ) PMID:10974667; (TS24, RNA in situ) PMID:10974667; 1 more
- Stra6 (stimulated by retinoic acid gene 6): (TS20, RNA in situ) PMID:9203140; (TS24, RNA in situ) PMID:9203140; 1 more
- Aimp1 (aminoacyl tRNA synthetase complex-interacting multifunctional protein 1): (TS22, RNA in situ) PMID:10878614
- Acta2 (actin alpha 2, smooth muscle, aorta): (TS26, immunohistochemistry) PMID:26093309; (TS21, immunohistochemistry) PMID:26093309
- Ano3 (anoctamin 3): (TS24, RNA in situ) PMID:18729231
- Cyp26a1 (cytochrome P450, family 26, subfamily a, polypeptide 1): (TS20, RNA in situ) PMID:11744378; (TS20, RNA in situ) PMID:10354487
- Myf5 (myogenic factor 5): (TS21, RNA in situ) PMID:10974667; (TS20, RNA in situ) PMID:10974667; 2 more
- Foxf1 (forkhead box F1): (TS21, RNA in situ) PMID:9486531; (TS20, RNA in situ) PMID:17962963
- Tead3 (TEA domain family member 3): (TS23, RNA in situ) PMID:9671946
- Fgf7 (fibroblast growth factor 7): (TS24, RNA in situ) PMID:7655084; (TS22, RNA in situ) PMID:7655084
- Sfi1 (Sfi1 homolog, spindle assembly associated (yeast)): (TS23, RNA in situ) PMID:21267068
- Bmp4 (bone morphogenetic protein 4): (TS21, RNA in situ) PMID:29428562
- Fgfr1 (fibroblast growth factor receptor 1): (TS17, RNA in situ) PMID:1315677; (TS24, RNA in situ) PMID:1315677; 1 more
- Ptch1 (patched 1): (TS19, knock-in reporter) PMID:28939119
- Myog (myogenin): (TS25, RNA in situ) PMID:10974667; (TS24, RNA in situ) PMID:10974667; 1 more
- Tnc (tenascin C): (TS25, immunohistochemistry) PMID:8601035
- Tcf21 (transcription factor 21): (TS21, knock-in reporter) PMID:10944221; (TS22, RNA in situ) PMID:9733105; 1 more
- Osr2 (odd-skipped related 2): (TS20, RNA in situ) PMID:11520675; (TS22, RNA in situ) PMID:11520675
- Myod1 (myogenic differentiation 1): (TS22, RNA in situ) PMID:10974667; (TS23, RNA in situ) PMID:10974667; 1 more
- Ano6 (anoctamin 6): (TS24, RNA in situ) PMID:18729231
- Krit1 (KRIT1, ankyrin repeat containing): (TS22, RNA in situ) PMID:12204286; (TS26, RNA in situ) PMID:12204286; 1 more
- Qsox1 (quiescin Q6 sulfhydryl oxidase 1): (TS21, immunohistochemistry) PMID:18034316; (TS24, immunohistochemistry) PMID:18034316
- Six2 (sine oculis-related homeobox 2): (TS17, RNA in situ) PMID:7720577; (TS20, RNA in situ) PMID:7720577
- Wls (wntless WNT ligand secretion mediator): (TS21, RNA in situ) PMID:26093309; (TS22, immunohistochemistry) PMID:20549736; 1 more
- Aldh1a2 (aldehyde dehydrogenase family 1, subfamily A2): (TS26, RNA in situ) PMID:9106168; (TS22, RNA in situ) PMID:9106168; 1 more
- Alk (anaplastic lymphoma kinase): (TS20, RNA in situ) PMID:16458083; (TS21, immunohistochemistry) PMID:16458083
- Ppp1ca (protein phosphatase 1 catalytic subunit alpha): (TS24, immunohistochemistry) PMID:15042703; (TS16, immunohistochemistry) PMID:15042703
- Efnb1 (ephrin B1): (TS19, immunohistochemistry) PMID:21539827
- Sall1 (spalt like transcription factor 1): (TS20, RNA in situ) PMID:11404093
- Pdgfrb (platelet derived growth factor receptor, beta polypeptide): (TS17, RNA in situ) PMID:8018985
- Tacc1 (transforming, acidic coiled-coil containing protein 1): (TS24, immunohistochemistry) PMID:16496324
- Gtf2ird1 (general transcription factor II I repeat domain-containing 1): (TS26, knock-in reporter) PMID:17239664
- Inhba (inhibin beta-A): (TS21, RNA in situ) PMID:7821227; (TS20, RNA in situ) PMID:7821227
- Aldh1a1 (aldehyde dehydrogenase family 1, subfamily A1): (TS24, RNA in situ) PMID:11744377
- Nkx6-1 (NK6 homeobox 1): (TS19, immunohistochemistry) PMID:10862150
- Rarb (retinoic acid receptor, beta): (TS20, RNA in situ) PMID:1966045; (TS19, RNA in situ) PMID:10842077
- Lrrc7 (leucine rich repeat containing 7): (TS21, RNA in situ) PMID:29428562
- Dmd (dystrophin, muscular dystrophy): (TS22, RNA in situ) PMID:1429837
- Myh11 (myosin, heavy polypeptide 11, smooth muscle): (TS21, RNA in situ) PMID:29428562
- Ano1 (anoctamin 1, calcium activated chloride channel): (TS24, RNA in situ) PMID:18729231
- Tgfbi (transforming growth factor, beta induced): (TS23, RNA in situ) PMID:12963107
- Efnb2 (ephrin B2): (TS19, immunohistochemistry) PMID:21539827; (TS19, knock-in reporter) PMID:21539827; 1 more
